Organism: Homo sapiens
Source: DSigDB
Evidence: text mining of abstracts

Genes named with it (1):
- F3 (coagulation factor III, tissue factor): PMID 22486280, 23274938, 22691387, 22878591, 23281299, 19922520

Compound: PHOSPHATIDYL ETHANOL
